Organism: Homo sapiens
Source: ChEA3, Enrichr query co-occurrence library
Content: the 300 genes that most often appear with the factor in gene lists submitted for enrichment analysis

Co-occurring genes (296):
KLF4, TBX3, NR5A2, GLI2, SOX2, ESRRG, PTP4A3, NCOA3, COBL, CACNA1A, HOOK2, NTN1, PXDN, NANOG, KLF2, KIT, EGR1, DLEC1, LRIG1, RUNX1, CASZ1, FOS, ESR1, ANK1, SOX9,
EPAS1, JARID2, EBF1, HOOK1, BHLHE40, CDKN1A, MAFB, CXXC1, HHAT, VSIG2, CHD6, MRTFA, DDR2, ATF3, LPAR1, MYC, KLF5, TFCP2L1, NFIB, SALL4, TINAGL1, CELSR1, ZFHX3, GATA3, PPARG,
SLC6A2, ALPL, EGFR, CADPS2, MYCN, ID4, ZFP42, SGK1, TET1, FABP3, HSPB1, TFAP2C, PDPK1, GBX2, SALL1, GDF15, RORA, KCNMA1, CCN2, INHBB, ANK3, MYBL2, MEIS2, LOXL2, NPPC,
NR5A1, TENM4, ABTB3, LHFPL3, MELTF, SFRP1, EGLN3, DAB1, JAM2, TEAD1, SULF2, OTX2, POU5F1, RELN, FGFR2, ETV5, PLPPR3, CDH13, AURKB, MAPT, KCNB1, CHEK2, NR0B1, PPARGC1A, CADM1,
MEGF11, NRXN3, ATP2B4, GRIK3, FZD9, LGALS12, TCEA3, KLF15, FZR1, PAX6, LRP2, NR2F2, MYB, RBFOX1, PLAGL1, CAMK2B, ASS1, PRDM16, NELL2, NFIA, CDH4, CTBP2, THBS1, CELF4, SGK3,
NR4A2, JUN, FLT1, IGF2, BCAT1, MREG, EGR2, EN2, FOSL2, GRB10, PAX5, HTRA1, TCF7L2, EPHA4, PRDM1, ELF3, PRDM14, LMX1B, CAMTA1, S100G, BMP4, SMAD7, WNT7B, MME, ENOX1,
LAMA1, FGFR1, DDC, PFKP, CCND1, CKB, GAD1, MEF2C, ERBB4, PITX2, UNC5B, GATD3, PROX1, PCSK6, EBF3, EOMES, SOCS2, ELAVL2, NAV2, MEIS1, BDNF, SH3GL2, DPYSL2, ETV4, NFATC2,
FADS1, GATA4, TGIF1, DUSP29, FOXO3, COL13A1, ID2, NR2F1, MECOM, CA2, NPTX2, CACNA1C, MYOM2, TNS3, SLIT1, KLF9, FOXP1, USP2, ZIC3, AKAP12, ROBO1, CPNE1, FOXD3, ZBTB16, BCL11B,
ZBTB7C, NGFR, SOCS3, NTM, SMTNL2, UPP1, PAX2, GADD45B, KDM5B, SORL1, THRB, CUX2, MITF, SOX5, FANCA, FN1, CDKN1C, LPL, NCAM1, SPRY4, KIF26B, PLXNA2, SMAD3, FKBP5, TEAD4,
EFNA2, BCL11A, CNTNAP2, NRG1, ETS1, PDE4D, CACNA2D3, SEMA6A, GATA6, SERPINE1, DLGAP2, HDAC9, ETV1, NID1, TSC22D1, HECA, TNFRSF19, NPAS2, LAMC2, CAMK1D, MANBA, CCND2, LHX1, IGF2BP1, RREB1,
SALL3, FOXP2, TRPM2, COL1A1, SLC1A1, RARA, BMAL1, LGALS3, ERG, LIFR, AHNAK, LHX2, RUNX1T1, POU3F1, PRKN, BMP7, GRHL2, DUSP12, CYP1B1, KIAA1217, COL5A1, NEUROD1, PDGFRA, COL18A1, OSER1,
TCL1A, VEGFA, GLDC, PBX1, NTRK2, PPARA, GLIS3, PRICKLE1, RGS16, SDK1, NDRG1, ONECUT2, NR4A1, LEF1, ABCA1, VWF, GATA2, KRT18, ROBO2, NRXN2, TNS1

Transcription factor: ESRRB (estrogen related receptor beta)
